Gene list: PMC6308911-mmc1.xlsx-ChEA IR IGH NGH-Unnamed 20 INSR
Species: Homo sapiens
Database: Enrichr library Rummagene kinases
Study: PMC6308911
Set type: gene sets mined from supplementary tables of open-access papers
Resource: https://rummagene.com/

Genes (84):
GLYCTK, TGFBR1, DUSP1, APOB, MTUS1, RAMP1, AGFG2, SCN3A, ADAM33, ENPP4, MBNL2, LEP, GADD45A, F3, CYP7B1, KAZALD1, IGF2BP3, POSTN, FAM111A, B4GALT6, RC3H1, TAFA2, PABPN1, FRAS1, OLFM2,
HNRNPA3, SDK1, NHLH1, DAB1, DUSP2, ENC1, RARRES2, RUNX1T1, LARP6, LRFN4, SRGN, GABRA5, ANO4, BCL2L1, PFKL, ITGA3, TTC14, SNRPE, SFRP2, RGS20, LGI4, PDE3A, LRRC4C, PCDH9, CEP290,
SLC35A3, TSPAN1, IGF2BP1, OLFML1, CD302, AVPR1A, RNPEP, GSN, ELMO1, AKAP9, ANGPT4, TCF4, MAF, TPM2, SLC16A12, ACVR2A, EPHB3, AR, FZD3, FMO1, SCRN2, GPM6B, KCNAB1, DYNC1I1, H1-3,
SFRP4, SIPA1L1, SERPINB9, ZNF521, IGF1, NCKAP5, SPOCD1, ANK3, N4BP2
